Organism: Homo sapiens
Source: MSigDB 2026.2.Hs, Human Phenotype Ontology

Members (5):
- ALDH3A2 (aldehyde dehydrogenase 3 family member A2)
- ALX1 (ALX homeobox 1)
- ALX3 (ALX homeobox 3)
- FGFR1 (fibroblast growth factor receptor 1)
- ZSWIM6 (zinc finger SWIM-type containing 6)

Gene set: HP_MULTIPLE_CENTRAL_NERVOUS_SYSTEM_LIPOMAS
Multiple central nervous system lipomas. The presence of multiple lipomas located in the central nervous system. [PMID:26942290]
Exact source: HP:0100251
